spermatogenic failure 101
Rattus norvegicus, Rat Genome Database disease ontology annotations

A spermatogenic failure characterized by male infertility due to nonobstructive azoospermia that has material basis in homozygous or compound heterozygous mutation in the ATG4D gene on chromosome 19p13.

Identifier: DOID:0070730
Synonyms: SPGF101
Parent terms: is a autosomal recessive disease; is a spermatogenic failure
Evidence codes: ISO sequence orthology

Genes annotated directly (1):
- Atg4d (autophagy related 4D, cysteine peptidase): ISO from ClinVar; ISO from OMIM
